Organism: Homo sapiens
Source: ChEA3 tissue library, adipose
Content: genes co-expressed with the factor in samples of this tissue

Co-expressed genes (300):
SNRK MEF2C FOXN3 RP11-1023L17.1 OGFRL1 NUDT3 THSD7A SSPN BP-2189O9.2 CREB1 ZNF727 TUBGCP3 TAF1 SPOPL ANKRD6 LRRC37BP1 CLSTN2 ITGA9 SPAAR FBXO25 FAM184A ZC3H6 SYNJ2BP IDS GUCY2C
PLGLB1 SETMAR PZP2P IFNAR2 XX-CR54.1 HNRNPU ANKRD20A17P DENND6A BMS1P3 POLR1HASP BMS1P1 ROCK1 CXXC4 RP11-295P9.13 RP11-504P24.3 DMAC2L ZNF529 SNCAIP TAB3 TAOK1 PRICKLE2 SH3BP5 BEND7 NKAPP1 CECR7
ABO SEC16B PTEN RP4-631H13.6 PPFIA1 RP11-236F9.2 ACSM5 CFAP70 SSUH2 ATOSA ZNF337 FPGT-TNNI3K ERMAP CC2D2B HCG27 RP11-755J8.1 ABCB4 RP11-141C7.2 MARK1 CASP8AP2 NT5DC1 RP3-449O17.1 OR2C3 RP11-381O7.3 LRRC37B
ZNF736 GUCY1A2 KLRA1P TMEM62 KIAA0040 GOLGA8M NBPF1 SLC71A3P INO80D KIF27 RP11-255H23.2 RNASE4 RP11-726G1.1 GARNL3 EMP2 NAB1 ZNF704 RRN3P1 ULK4P1 TLR2 CDC14A PIGL ANOS1 ATP6AP1L AC007875.2
CARINH HYCC2 C21orf91 SDHAP1 RP1-131F15.2 RP11-23J18.1 CHL1 P2RY1 SMAD1 UBE2L5 CALCB PGM5 SUGT1 RP11-184J23.2 ZNF22 MTURN ZNF518A SHE ZFP92 OR7E13P NFATC3 EPC1 ZNF839 OR2A9P ANKRD20A5P
CAPN3 ITSN2 DYNAP WEE2 EEF2K ZNF525 COCH SHISA6 ALG1L2 PGGT1B GJA5 MYO1H CTD-2649C14.1 ZNF280D CHRFAM7A SMIM8 CTD-2104P17.1 AF011889.5 SOX5 CALM1 PTPRB XXBAC-BPG181B23.6 MAL2 GABARAPL1 YAP1
RP11-96C23.11 ADAM20P1 RRN3P3 PFN1P2 RNF180 PDPR SIGLEC6 PEX1 OBI1 KIZ RP11-33B1.1 KRTAP5-11 ASXL3 RP11-266K4.1 STARD13 ZNF564 LRRC77P CTXND1 ANKRD18A RP11-506K19.1 PREX2 DSC2 RP13-33H18.1 ANKRD40 OR2A1
LASP1NB AC010980.2 BTBD3 DENND11 SERTAD4BP CFAP44 RP11-6L6.2 SMIM10L2A SNX18P3 AP000347.2 MPEG1 KIF13B CHN2 AC007283.4 AGAP4 AC068279.3 CLUHP3 ZNF267 CPSF1P1 IRAK3 RP11-574E24.3 ZNF33A DET1 PCBP2 BX004987.1
BP-2171C21.2 ASRGL1 RP11-128B16.5 AC007326.1 SEPTIN14P19 ZNF611 TMC7 SUGT1P3 AGAP5 BMS1P2 ZNF701 CD99P1 SIGLEC11 PRSS51 AC006116.20 VSIG10 PTPRQ DIAPH2 ANKRD20A7P ATF7 GHRL ZNF19 ANKRD18DP FGF10 PKD2L2
GANC AC090958.5 BTG1P1 TTBK2 CIMIP6 GFOD3P ABCB1 EEF1DP7 CELF6 ANKRD20A1 TAS2R12P AC010547.9 WHAMMP3 RP4-777O23.3 MRPL35P2 RP11-497H16.7 AC013461.1 BEAN1 MS4A15 SIGLEC17P RP11-346M5.1 SLC16A6P1 AGAP9 AC093642.5 HSD3BP4
ZNF550 RAB28P5 KIF28P VXN SLC35A3 BCL2 AC129778.2 RPL23AP32 RGS5 SPDYE18 ALG10B ZNF154 C4BPA USP31 RP11-248C1.3 RP11-23J9.7 LRRC37A16P RP11-506B6.7 KCNJ13 HNRNPCP7 NOS2 AC009120.3 CYP4F60P ZNF718 TRGV4
R3HDM2 NSD3 RNASE7 SBF2 ACSM4 RRN3P2 SYNM ABLIM1 LRRC7 FAM91A1 RP11-403P17.5 DUXAP9 HLA-DQB2 NUP210P3 RP11-250H24.2 RP11-551L14.8 RP11-119J18.1 CAPS2 FAM231D RP11-419C5.2 RP11-119D9.4 ADAMTS17 RP11-848G14.2 MUC20 SEMA6A

Transcription factor: PGR (progesterone receptor)
